GO Biological Process Annotations
Organism: Homo sapiens
Source: Harmonizome
curated annotations of genes with biological processes

ADIPOQ, PHF14 (negative regulation of platelet-derived growth factor receptor-alpha signaling pathway; Any process that stops, prevents or reduces the frequency, rate or extent of platelet-derived growth factor receptor-alpha signaling pathway. (Gene Ontology, GO_2000584))
AGRN (positive regulation of synaptic growth at neuromuscular junction; Any process that activates or increases the frequency, rate or extent of synaptic growth at neuromuscular junction. (Gene Ontology, GO_0045887))
SFRP4 (negative regulation of sodium-dependent phosphate transport; Any process that stops, prevents, or reduces the frequency, rate or extent of sodium-dependent phosphate transport. (Gene Ontology, GO_2000119))
PICALM (positive regulation of aspartic-type endopeptidase activity involved in amyloid precursor protein catabolic process; Any process that activates or increases the frequency, rate or extent of aspartic-type endopeptidase activity involved in amyloid precursor protein catabolic process. (Gene Ontology, GO_1902961))
SLC34A1 (positive regulation of phosphate transmembrane transport; Any process that activates or increases the frequency, rate or extent of phosphate transmembrane transport. (Gene Ontology, GO_2000187))
INHA, INHBA, INHBB, LEP (positive regulation of follicle-stimulating hormone secretion; Any process that activates or increases the frequency, rate or extent of the regulated release of follicle-stimulating hormone. (Gene Ontology, GO_0046881))
DVL3, FZD10, FZD7, MYOC, WNT4, WNT5A (non-canonical wnt signaling pathway via mapk cascade; The series of molecular signals initiated by binding of a Wnt protein to a frizzled family receptor on the surface of the target cell, where the signal is passed on via the MAPKKK cascade. (Gene Ontology, GO_0038030))
TIRAP (positive regulation of chemokine (c-x-c motif) ligand 1 production; Any process that activates or increases the frequency, rate or extent of chemokine (C-X-C motif) ligand 1 production. (Gene Ontology, GO_2000340))
XCL1 (regulation of granzyme b production; Any process that modulates the frequency, rate, or extent of production of granzyme B. (Gene Ontology, GO_0071661))
IL13 (positive regulation of tyrosine phosphorylation of stat6 protein; Any process that activates or increases the frequency, rate or extent of the introduction of a phosphate group to a tyrosine residue of a Stat6 protein. (Gene Ontology, GO_0042526))
LRRK2 (regulation of protein processing involved in protein targeting to mitochondrion; Any process that modulates the frequency, rate or extent of protein processing involved in protein targeting to mitochondrion. (Gene Ontology, GO_1903216))
CRH, GAL, GALR1, GHRL, PTPN11 (regulation of cortisol secretion; Any process that modulates the frequency, rate or extent of the regulated release of cortisol from a cell. (Gene Ontology, GO_0051462))
CHORDC1 (negative regulation of rho-dependent protein serine/threonine kinase activity; Any process that stops, prevents or reduces the frequency, rate or extent of Rho-dependent protein serine/threonine kinase activity. (Gene Ontology, GO_2000299))
NUDT1, NUDT15, NUDT16, NUDT18, NUDT5, NUDT9 (nucleobase-containing small molecule catabolic process; The chemical reactions and pathways resulting in the breakdown of a nucleobase-containing small molecule: a nucleobase, a nucleoside, or a nucleotide. (Gene Ontology, GO_0034656))
CXCL13 (b cell chemotaxis across high endothelial venule; The movement of a B cell to cross a high endothelial venule in response to an external stimulus. (Gene Ontology, GO_0035769))
ATP6AP2, CX3CL1, FOXP3, SERPINB7, THBS1 (positive regulation of transforming growth factor beta1 production; Any process that activates or increases the frequency, rate, or extent of production of transforming growth factor-beta1. (Gene Ontology, GO_0032914))
GATA3 (regulation of fibroblast growth factor receptor signaling pathway involved in ureteric bud formation; Any process that modulates the frequency, rate or extent of fibroblast growth factor receptor signaling pathway involved in ureteric bud formation. (Gene Ontology, GO_2000702))
LRP6, WNT3A (wnt signaling pathway involved in forebrain neuroblast division; The series of molecular signals initiated by binding of Wnt protein to a receptor on the surface of the target cell that contributes to the self renewal of neuroblasts in the forebrain. (Gene Ontology, GO_0021874))
ACSL6 (positive regulation of plasma membrane long-chain fatty acid transport; Any process that increases the rate, frequency or extent of plasma membrane long-chain fatty acid transport. Plasma membrane long-chain fatty acid transport is the directed movement of long-chain fatty acids across the plasma membrane. A long-chain fatty acid is a fatty acid with a chain length between C13 and C22. (Gene Ontology, GO_0010747))
ASCL1, DLL4, FOXN4 (ventral spinal cord interneuron fate commitment; The process in which the developmental fate of a cell becomes restricted such that it will develop into a ventral spinal cord interneuron. Ventral spinal cord interneurons are cells located in the ventral portion of the spinal cord that transmit signals between sensory and motor neurons and are required for reflexive responses. (Gene Ontology, GO_0060579))
CCL5, PADI2, ROBO1, SLIT2, SLIT3 (negative regulation of chemokine-mediated signaling pathway; Any process that decreases the rate, frequency or extent of the series of molecular events generated as a consequence of a chemokine binding to a cell surface receptor. (Gene Ontology, GO_0070100))
CD24 (chemokine receptor transport out of membrane raft; The directed movement of a chemokine receptor out of a membrane raft. (Gene Ontology, GO_0032600))
RSAD2 (positive regulation of toll-like receptor 9 signaling pathway; Any process that activates or increases the frequency, rate, or extent of toll-like receptor 9 signaling pathway. (Gene Ontology, GO_0034165))
TNR (negative regulation of axon extension involved in regeneration; Any process that stops, prevents, or reduces the frequency, rate or extent of axon extension involved in regeneration. (Gene Ontology, GO_0048692))
PRICKLE1 (negative regulation of cardiac muscle cell myoblast differentiation; Any process that stops, prevents or reduces the frequency, rate or extent of cardiac muscle cell myoblast differentiation. (Gene Ontology, GO_2000691))
GPER1, JAK2 (mineralocorticoid receptor signaling pathway; Any series of molecular signals generated as a consequence of a mineralocorticoid binding to its receptor. (Gene Ontology, GO_0031959))
NFIB (negative regulation of epithelial cell proliferation involved in lung morphogenesis; Any process that stops, prevents or reduces the frequency, rate or extent of epithelial cell proliferation involved in lung morphogenesis. (Gene Ontology, GO_2000795))
IHH (camera-type eye photoreceptor cell fate commitment; The process in which the developmental fate of a cell becomes restricted such that it will develop into a photoreceptor cell in a camera-type eye. (Gene Ontology, GO_0060220))
LRP6 (regulation of planar cell polarity pathway involved in cardiac right atrium morphogenesis; Any process that modulates the frequency, rate or extent of planar cell polarity pathway involved in cardiac right atrium morphogenesis. (Gene Ontology, GO_2000161))
XCL1 (positive regulation of immunoglobulin production in mucosal tissue; Any process that activates or increases the frequency, rate or extent of immunoglobulin production in mucosal tissue. (Gene Ontology, GO_2000558))
